# lethal - all die during pharate adult stage

Organism: Drosophila melanogaster
Source: FlyBase phenotype annotations (phenotypic class, or the anatomical structure affected)
Aspect: phenotypic class

A phenotype of a population that is the death of all animals in that population during the pharate adult stage.

Genes whose perturbation gives this phenotype (5):
- Tps1 (Trehalose-6-phosphate synthase 1): Tps1<d1> PMID:25451929; Tps1<d2> PMID:25451929
- mtgo (miles to go): mtgo<MI11367> (recessive) PMID:30539716; mtgo<e02963> (recessive) PMID:30539716
- CG8004 (uncharacterized protein): Mtx2<1> (recessive) PMID:39657051; Mtx2<ΔDsRed> (recessive) PMID:39657051
- Atg17 (Autophagy-related 17): Atg17<d130> PMID:24419107
- DENR (Density regulated protein): DENR<KO> PMID:25043021

Identifier: FBcv:0002025
Parent terms: is a lethal - all die during P-stage; is a majority die during pharate adult stage
